Organism: Homo sapiens
Source: Harmonizome dataset COMPARTMENTS Text-mining Protein Localization Evidence Scores 2025
Set type: cellular component
Association: protein-cellular component associations from automated text-mining of biomedical literature
Measurement: association by text-mining

Genes (1000):
BDNF PVALB GRIA1 APP GRIN2B SNCA SYP FMR1 METAP2 CALB1 SLC17A7 SYN1 NTRK2 RBFOX3 SST GRIN2A MAPT GAD1 CREB1 CAMK2A CALB2 SLC17A6 GRIA2 GFAP NGF
TH SH2D3C PXDNL SLC32A1 GPHN SLC6A3 RELN FOS SHANK3 AIF1 NPY TARDBP HOMER1 APOE GRM5 SYN2 AKT1 SYN3 DCX GAD2 MECP2 CDK5 MTOR LGALS4 ARC
CFL2 OXT PSEN1 CALM3 IL1B NRXN1 FXR2 THY1 NLGN1 DISC1 CRH GAPDH RHOA IL6 SLC12A5 CALML5 CALML4 CALML6 CALML3 FXR1 SHANK2 CX3CR1 DRD2 GSK3B GRM1
DBN1 BACE1 TAC1 LIMK1 CDC42 POMC NES RIC8B TNF NEFL OPN4 KCND2 CPAMD8 KALRN PRKACG PRKACB SLC1A2 GAP43 CASP3 INS ACHE SEMA3A NRXN2 GRIA4 SNAP25
PDYN PPP1R1B NLGN3 NLGN2 NTF3 NTRK1 MAP1B SHANK1 BCHE KCNC1 FYN IGF1 DPYSL2 PRNP HCRT NLGN4X HTR1A SLC6A4 FUS SYT1 PIK3CG PIK3CA PIK3CB SLC1A3 TREM2
SCN8A NRGN PRG2 KCNA3 CACNA1C MAPK3 SLC18A3 GJD2 TGFB1 CTNNB1 IL10 SRC SCN2A SOD1 DRD1 GRIA3 GRM6 TBR1 LRRK2 S100B PAX6 VAMP2 NGFR CAMK2B SLC17A8
CRHR1 CACNA1A NTF4 NEUROD1 KCNB1 ESR1 EPHA4 CD4 PICK1 DLG1 SCN1A EMX1 PSEN2 GRM2 CNTNAP2 EGF ANK3 HTR2A NEFH CACNA1D SLC12A2 SLC18A2 SV2A DLGAP1 KCNA1
SHH OPRM1 IFNG ARHGAP32 MYO5A JUN CA4 ITPR1 OMP NCAM1 CYFIP1 PRKN PINK1 SYNPO GBA1 FOXP2 PRKCG GRIK1 PTEN ITGAM MAOB CD68 PRKCA GRID2 UBE3A
CX3CL1 CAMK4 NTRK3 NEUROG2 EGR1 BCL2 SLC6A1 SDF4 ESR2 CACNA1B CD8A EPHA1 MAOA EPHB2 ITGAX EFNB3 NPAS4 SOX2 CDH2 CCL2 EFNB1 CACNG2 PARK7 SYNGAP1 DNAH8
KIF1A RABIF TUBB3 MAPRE3 YWHAQ LRP8 GRIN2D NTN1 GRIN2C CDKL5 OLIG2 TP53 IL4 CNTF ICAM5 MMP9 CPEB1 MYH14 NLGN4Y IL1A TIAM1 TLR4 CTBP2 FN1 KCNA2
KIF17 EFNB2 PCDH11X COMT RAB11A HCLS1 CTTN BCAN DAGLA OXTR LGALS12 WASF1 TRPV1 MYC ENO2 RAB5A L1CAM SNCB PLXNA4 GRIN3A NRCAM CACNA1G NRG1 NTS EIF4E
LEP CAMK2G PIK3C3 EFNA3 RPS6KB1 SEMA3F DNTT SLC1A1 KCNQ2 PLAT DBH GRN CSF1R BIN1 ASCL1 PTPRC ITPR3 FGF8 TSC2 SATB2 ADAM10 CD86 SIRT1 NFASC CUX1
TGM1 ERBB4 CYCS SLC1A6 SLC6A5 NR3C1 TRPM1 BAIAP2 C4A HTR3A FOXG1 LAMP1 SNCG ENTHD1 CBLN1 SLC30A3 POU4F1 DYRK1A PFN1 CACNA1H ELAVL4 OPHN1 GSR UCHL1 EARS2
ITGAE VASP ATXN1 DICER1 CACNA1E LOX KCNJ2 NF1 CSF2 FGF13 DNM1L GLUL GNRH1 FGF7 KCNJ6 ADORA2A STAT3 RYR1 PHF1 GRIK5 EFNA5 DSCAML1 CTNND2 FGF17 ANK2
CLU KIF5C SYT2 SORL1 ISL1 HDAC9 CD207 GRM3 CACNA1F POU4F2 SOST RYR2 ADCYAP1 HOMER3 FGF22 ELAVL3 PTPN5 CRMP1 RBPMS HTR2C LHX6 P2RY12 GNAO1 FGF20 SPAST
FEZF2 MFN2 IL2 TJP1 GPKOW CUX2 FGF9 KLC1 WAS PTGS2 GPER1 GNAQ ARRB2 CD34 KCND3 RIMS1 FGF10 EGFR HSPA4 FGF3 FGF18 NEFM VLDLR ARR3 POU3F1
FGF5 SORT1 SRGAP2 FGF4 AKAP5 GLB1 FGF6 NR4A2 FGF16 TRIM32 GRM7 NFKB1 RTN4R DLGAP3 MARCKS SPTBN4 PPARGC1A STX1A H3C7 H3-7 HTR1B PCP4 ROBO2 H3-5 EOMES
PENK FOSB IDE H3-4 H3C13 CD80 GDA PDE4A CNTN2 TYR PUM2 GJA1 TRAK1 VPS35 GHRL RAB3A VSX2 SEMA6A EEF2 WASL CRHR2 TRAK2 SERPINB4 CAV1 MAG
CADM1 SCGN ASIC2 CPEB3 ACAN TSPO RCVRN TAMALIN CD44 KCNC3 AGRP RTN4 HDAC6 DNM1 TFRC KCNQ3 MEGF10 EPRS1 KISS1 BAX LRRC4C KCNJ10 CREBBP BMP2 SPARCL1
SYNJ1 NGEF PPARG KIF5B PECAM1 TLR2 ATXN2 ZDHHC8 SPTBN2 BECN1 HMOX1 OTX2 LRTOMT HDAC2 PFN3 MMEL1 CAV2 CD40 RHOT1 PLEK STXBP1 PEX5L SRGAP2C PLEK2 PFN4
MITF WNT7A PTPRZ1 NPTX2 VCP SIGMAR1 ADNP SQSTM1 GABBR2 PTPRS LCN2 NEUROG1 KCNMA1 IL1RAPL1 KIF5A SYT4 NKX2-1 DLX1 GRM4 NEXN DDC ARHGEF9 STMN2 GABRB3 CD1C
TAOK2 INSR TYRP1 KLC3 IL18 SLC6A11 GSK3A EFNA2 MYO5B KARS1 CXCR4 NRP1 GRIK4 FSCN1 TRPC3 S100G GCG DRD4 EEF2K ARRB1 EFNA1 VGF DLX5 SRCIN1 NTNG2
PMCH SERPINB3 ICAM1 CARTPT CXCL12 DPP6 POU3F2 FIS1 AGRN SLCO6A1 HIF1A KCNIP3 EEA1 EFNA4 KIT ACE PLXNA3 SNPH CXCL8 TRPA1 MAPK8 ELFN1 CTSD TAC3 REST
HOMER2 IGLL5 DCTN1 TMEM119 LRRC4 HAVCR1 CSF1 IL13 VSNL1 LRRC4B SLC6A13 UNC13B ATG7 NFKBIZ NDEL1 MAPK1 CCL5 LRRTM2 LRRC7 SOX10 MGLL CAMKK2 MOG DLX2 HSP90AA1
OMG ARHGEF15 CCR2 ALDH1L1 TRIM26 EPHB1 KCNA4 SEPTIN7 ZNF804A AMPH CHMP2B NRN1 ITIH4 PLK2 CASP1 ROBO1 STMN1 CXCL10 WNT5A RAPGEF4 TRH MFN1 FABP7 CD83 CCL3
PDE6B EPX NEUROD6 ADRB2 RGS4 NRP2 GABRA1 TRPC6 RPS6 KCNC2 MLPH PLXNA2 GABRA2 ADD2 LRRTM1 KCNB2 PTK2B NYX NTSR1 DPYSL3 KIF3A RAB8A HSP90AB1 SLC6A2 NEUROD2
SEMA5A SYNPR ALDH7A1 KIF21B SCARB2 KDR ZNF2 CAV3 STIM1 DGCR8 CDH8 SCN11A CTRL GRIN3B CCR7 GIT1 GRM8 C3 CHD8 AGXT DNMT1 ARF6 GPX3 EDN1 MAPK8IP3
PLXNA1 HDAC1 ROCK2 POU5F1 ANK1 RPS6KB2 FBN2 LYPLA1 S100A6 WNT3A SCN10A ABCA7 CYP19A1 GPX7 CYP4F22 PURA ATG5 TRIM46 KCNJ3 GPX6 GPX8 EIF2AK3 GSN GPX2 ATP13A2
P2RX2 RGS14 CD1B MAPK8IP1 CNTN6 GPX5 SCN3A CTSB STAU2 NRXN3 PLP1 KIRREL2 SPTAN1 POTEF GABRA5 HSPA8 PCNA LRPAP1 NFE2L2 KCNC4 MAGI2 NCAN INA CD1E TACR3
RAB27A KLC4 COPS3 CCR5 SCN9A MC1R RBFOX1 TNFSF11 SLIT3 HCN4 CNGA2 SEMA7A CHRM1 RHEB TMTC1 CD1D SOX9 TYROBP APLP1 ULK1 CELSR3 MERTK DVL1 KCNN2 RORB
TRPC1 PTRH2 CPLX1 KLF4 CA1 ARHGAP35 FKBP5 RAPGEF3 CTNNA2 FOXP1 SEMA4D ERVW-1 PDPN FOXP3 DKK1 HNRNPA2B1 FLNA PAX2 MYO5C HPRT1 DPP10 CNTNAP1 GPT BMP7 DRD3
IGF2BP1 MRC1 MEF2C PANX1 CPNE6 STIM2 TOMM20 AGO2 NCSTN SEMA3E TMEM106B SOX14 APBB1 NECTIN1 ADD1 EPB41L1 SPTBN1 VAPB TRPC4 SRR PICALM CYFIP2 BGLAP ARHGEF6 RAP2A
C1QA CNTN4 VDAC1 CASK DPYSL5 CAPN1 BCL2L1 CDH9 CACNA1S GNB5 SLC1A7 CBLN2 NCS1 RASGRF1 AKAP1 ANXA5 VIPR2 APLP2 IGF2 IL33 PTN RAB4A DLGAP2 CNTN5 HPCA
GABBR1 DCT FNBP1L PROX1 SLC2A3 LGI1 PEMT WNT1 DROSHA CCND1 NR4A1 PRL CHI3L1 PITX3 CD36 ATOH7 IFNA1 SEPTIN5 IGDCC3 ATOH1 ATXN3 CALR APBA1 PSMD5 PDE10A
GRIK3 EPHA7 CD200 SEMA3B CTSS EZR GOLPH3 EGR2 SORCS2 ITSN1 BMP4 ROBO3 HBEGF LHX2 DES SCIN EIF4G1 ADD3 NSG1 ETV1 MEF2A RGS7 DTNBP1 ARHGAP33 CASP9
BMAL1 MPP2 MYD88 LRRTM4 GOLGA2 DMTF1 HSPA5 SOX1 OCLN AVPR2 IGF1R ERC1 ALS2 SHC1 CBLN4 ATXN7 MC4R HTR2B NDUFAF3 ELAVL2 GJB6 NOTCH1 KCNN3 CDK5R1 NANOS3
STX1B CPEB2 AGFG1 UBQLN2 IL34 CXCL1 DDN PRKG1 UNC13A ADCY1 PSENEN TRPC5 ADRA2A CPEB4 ADORA1 FCGR3B LOC124905743 TPH2 ATP4A SNAPIN OPTN NANOG FGFR1 MSN RPL10A
VAMP1 CANX DNMT3A ATP12A AFDN CEACAM5 SLITRK1 SCARB1 PLCB4 MAP2K1 NOS1AP ADCY8 TSC1 TRPV4 SEMA5B GLI1 BHLHE22 SMN1 LAMP5 MAP1LC3B RDX NECTIN3 EEF1A1 CHRNA2 ABHD6
IFNB1 CAMK1 CLDN5 ACTN2 KCTD11 IRS1 ACTL6B MMP3 IDO1 TLR3 GABRG2 NPTX1 TFEB PDGFRA HTR7 LINGO1 ROCK1 RYR3 OLIG1 ARHGEF2 NOG PLXND1 SLIT2 HMGB1 RPTOR
EGFLAM H2BC21 MCF2 SLITRK3 RHOT2 KCNIP1 DAO UCMA CPLX2 NAPEPLD NLRP3 THBS1 PTF1A STARD13 BRAF CHL1 CCL4 KIRREL3 CD47 EN1 ARHGEF7 DMD DBX1 EIF4EBP2 NBEA

Gene set: Dendrite
A neuron projection that has a short, tapering, often branched, morphology, receives and integrates signals from other neurons or from sensory stimuli, and conducts a nerve impulse towards the axon or the cell body. In most neurons, the impulse is conveyed from dendrites to axon via the cell body, but in some types of unipolar neuron, the impulse does not travel via the cell body. (Gene Ontology, GO_0030425)
Link: http://amigo.geneontology.org/amigo/term/GO:0030425
